Disease: familial isolated hypoparathyroidism due to agenesis of parathyroid gland
Species: Homo sapiens
Database: GenCC gene-disease validity submissions
Identifier: MONDO:0010618

Genes (1):
- GCM2 (GCM transcription factor 2): supportive (autosomal recessive, Orphanet) PMID:11602629
